# regulation of sperm capacitation

Organism: Canis lupus familiaris
Source: Gene Ontology annotations
Aspect: biological process
Evidence codes: IBA biological aspect of ancestor; IEA electronic annotation

Any process that modulates the frequency, rate or extent of sperm capacitation.

Genes annotated directly (2):
- LOC609833 (T-complex protein 11 X-linked protein 2): involved in, IBA; IEA
- TCP11 (t-complex 11): involved in, IBA; IEA

Further genes annotated to more specific terms (2):
ELSPBP1, TMPRSS12

Identifier: GO:1902490
Parent terms: is a regulation of multicellular organismal process; is a regulation of cell maturation; is a regulation of reproductive process
Regulates: regulates sperm capacitation
Child terms with annotated genes: positive regulation of sperm capacitation (2)
